microvillus inclusion disease
Xenopus laevis, Alliance of Genome Resources disease annotations

A congenital diarrhea characterized by onset of intractable life-threatening watery diarrhea during infancy, lack of microvilli on the surface of enterocytes and occurrence of intracellular vacuolar structures containing microvilli that has material basis in homozygous or compound heterozygous mutation in the MYO5B gene on chromosome 18q21.

Identifier: DOID:0060775
Synonyms: congenital familial protracted diarrhea with enterocyte brush-border abnormalities; congenital microvillous atrophy; congenital microvillus atrophy; Davidson disease; DIAR2; diarrhea 2 with microvillus atrophy
Parent terms: is a autosomal recessive disease; is a congenital diarrhea; is a glycoproteinosis; is a Malabsorption Syndromes
Evidence codes: IEA electronic annotation

Associated genes (2):
- myo5b.L (myosin VB L homeolog): implicated via orthology, IEA based on MYO5B (Hsa)
- myo5b.S (myosin VB S homeolog): implicated via orthology, IEA based on MYO5B (Hsa)
